Chromatopelma cyaneopubescens: curated Gene Ontology annotations
Source: UniProt-GOA
Evidence codes: EXP inferred from experiment

extracellular region (cellular component, GO:0005576)
- P0DP93 (Mu-theraphotoxin-CCy1a): located in, EXP PMID:25754331
- P0DP94 (Mu-theraphotoxin-CCy1b): located in, EXP PMID:25754331
